Relations of Homo sapiens CPSF3 in MSigDB transcription factor motif sets, through Pathway Commons

CPSF3 has its expression controlled by ELK1; NRF1.